# UDP-N-acetylglucosamine biosynthetic process

Organism: Gallus gallus
Source: Gene Ontology annotations
Aspect: biological process
Evidence codes: IBA biological aspect of ancestor; IEA electronic annotation

The chemical reactions and pathways resulting in the formation of UDP-N-acetylglucosamine, a substance composed of N-acetylglucosamine, a common structural unit of oligosaccharides, in glycosidic linkage with uridine diphosphate.

Genes annotated directly (5):
- UAP1 (UDP-N-acetylglucosamine pyrophosphorylase 1): involved in, IBA
- GFPT1 (glutamine--fructose-6-phosphate transaminase 1): involved in, IBA; IEA
- GNPNAT1 (glucosamine-phosphate N-acetyltransferase 1): involved in, IEA
- UAP1L1 (UDP-N-acetylglucosamine pyrophosphorylase 1 like 1): involved in, IBA
- PGM3 (phosphoglucomutase 3): involved in, IEA

Identifier: GO:0006048
Synonyms: UDP-GlcNAc biosynthesis; UDP-GlcNAc biosynthetic process; UDP-N-acetylglucosamine anabolism; UDP-N-acetylglucosamine biosynthesis; UDP-N-acetylglucosamine formation; UDP-N-acetylglucosamine synthesis
Parent terms: is a UDP-N-acetylglucosamine metabolic process; is a nucleotide-sugar biosynthetic process; is a amino sugar biosynthetic process
